Set: positive regulation of antimicrobial peptide production (GO:0002225)
Species: Drosophila melanogaster
Database: FlyEnrichr library GO Biological Process 2018
Set type: genes annotated to a Gene Ontology biological process

Genes (11):
- cad (caudal)
- DMAP1 (DNA methyltransferase 1 associated protein 1)
- grass (Gram-positive Specific Serine protease)
- Myd88 (Myd88)
- Ntf-2 (Nuclear transport factor-2)
- psh (persephone)
- senju (senju)
- SPE (Spatzle-Processing Enzyme)
- spz (spatzle)
- Tehao (tehao)
- vvl (ventral veins lacking)
